Organism: Homo sapiens
Source: Harmonizome dataset GO Molecular Function Annotations
Set type: molecular function
Association: gene-molecular function associations from curated gene annotations
Measurement: association by literature curation

Genes (2172):
A1CF, A2M, AACS, AADAT, AAGAB, AAK1, AAMDC, AANAT, AASDHPPT, AATF, ABAT, ABCA1, ABCA12, ABCB1, ABCB10, ABCB9, ABCC2, ABCC8, ABCC9, ABCD1, ABCD2, ABCD3, ABCF1, ABCF3, ABCG1,
ABCG2, ABCG4, ABCG5, ABCG8, ABHD1, ABHD14B, ABHD16A, ABHD17A, ABI1, ABI2, ABI3, ABI3BP, ABL1, ABL2, ABLIM1, ABLIM2, ABLIM3, ABRA, ABT1, ABTB1, ABTB2, ABTB3, ACAA1, ACAA2, ACACA,
ACACB, ACAD9, ACADM, ACAP2, ACAT1, ACAT2, ACBD3, ACCS, ACD, ACE, ACE2, ACHE, ACIN1, ACKR1, ACKR2, ACKR3, ACKR4, ACLY, ACMSD, ACO1, ACOT2, ACOT4, ACOT7, ACOT8, ACOX1,
ACOX2, ACOX3, ACP1, ACP3, ACR, ACSF2, ACSL3, ACSL6, ACSS1, ACTA1, ACTA2, ACTB, ACTC1, ACTG1, ACTL6A, ACTL8, ACTN1, ACTN2, ACTN3, ACTN4, ACTR10, ACTR1B, ACTR2, ACTR3, ACTR3B,
ACTR3C, ACTR5, ACTR6, ACTR8, ACVR1, ACVR1B, ACVR1C, ACVR2A, ACVR2B, ACVRL1, ACY3, ACYP2, ADA, ADA2, ADAM10, ADAM11, ADAM12, ADAM15, ADAM17, ADAM19, ADAM2, ADAM22, ADAM23, ADAM8, ADAM9,
ADAMTS10, ADAMTS12, ADAMTS13, ADAMTS3, ADAMTS4, ADAMTS5, ADAMTS7, ADAMTS8, ADAMTSL2, ADAMTSL3, ADAMTSL4, ADAP1, ADAP2, ADAR, ADARB1, ADAT2, ADCK5, ADCY1, ADCY10, ADCY2, ADCY3, ADCY4, ADCY5, ADCY6, ADCYAP1,
ADCYAP1R1, ADD1, ADD2, ADD3, ADGRB3, ADGRE5, ADGRG1, ADGRG7, ADGRL1, ADGRL4, ADGRV1, ADH1A, ADH5, ADH7, ADI1, ADIPOQ, ADIPOR1, ADIPOR2, ADM, ADM2, ADNP, ADNP2, ADORA1, ADORA2A, ADPRH,
ADRA1A, ADRA1B, ADRA2A, ADRA2B, ADRA2C, ADRB1, ADRB2, ADRB3, ADRM1, ADSS1, ADSS2, AEBP1, AEN, AFAP1, AFAP1L1, AFAP1L2, AFF1, AFF4, AFG3L2, AFTPH, AGA, AGAP2, AGAP3, AGBL1, AGBL4,
AGBL5, AGER, AGFG1, AGGF1, AGL, AGO1, AGO2, AGO3, AGO4, AGPAT1, AGPAT4, AGPAT5, AGPS, AGR2, AGR3, AGRN, AGRP, AGT, AGTPBP1, AGTR1, AGTR2, AGTRAP, AGXT, AHCY, AHCYL1,
AHI1, AHNAK, AHNAK2, AHR, AHRR, AHSA1, AHSA2P, AHSP, AICDA, AIDA, AIF1, AIF1L, AIFM1, AIG1, AIM2, AIMP1, AIMP2, AIP, AIPL1, AIRE, AIRIM, AJUBA, AK3, AK6, AK8,
AKAIN1, AKAP1, AKAP11, AKAP12, AKAP13, AKAP14, AKAP17A, AKAP19, AKAP3, AKAP4, AKAP5, AKAP6, AKAP7, AKAP8, AKAP8L, AKAP9, AKIP1, AKIRIN1, AKIRIN2, AKR1B10, AKR1C1, AKT1, AKT1S1, AKT2, AKT3,
AKTIP, ALAD, ALAS1, ALAS2, ALB, ALCAM, ALDH18A1, ALDH1A3, ALDH3B1, ALDH4A1, ALDH5A1, ALDH7A1, ALDH9A1, ALDOA, ALDOB, ALDOC, ALG2, ALK, ALKBH3, ALKBH4, ALKBH6, ALKBH8, ALMS1, ALOX12, ALOX12B,
ALOX15, ALOX5, ALOX5AP, ALOXE3, ALPI, ALPL, ALPP, ALS2, ALS2CL, ALX1, ALX4, ALYREF, AMACR, AMBN, AMBP, AMBRA1, AMDHD2, AMELX, AMER1, AMER2, AMER3, AMFR, AMH, AMHR2, AMIGO2,
AMMECR1, AMN, AMOT, AMOTL1, AMOTL2, AMPD1, AMPD2, AMPH, ANAPC11, ANAPC2, ANAPC4, ANAPC5, ANAPC7, ANG, ANGPT1, ANGPT2, ANGPT4, ANGPTL1, ANGPTL2, ANGPTL3, ANGPTL4, ANGPTL8, ANK1, ANK2, ANK3,
ANKAR, ANKFY1, ANKIB1, ANKLE2, ANKRA2, ANKRD1, ANKRD10, ANKRD13C, ANKRD17, ANKRD2, ANKRD23, ANKRD27, ANKRD28, ANKRD36B, ANKRD40, ANKRD42, ANKRD44, ANKRD45, ANKRD49, ANKRD50, ANKRD52, ANKRD54, ANKS1A, ANKS1B, ANKS6,
ANKZF1, ANLN, ANO1, ANO2, ANO6, ANOS1, ANP32A, ANP32B, ANP32E, ANTXR1, ANTXR2, ANXA1, ANXA10, ANXA11, ANXA2, ANXA3, ANXA4, ANXA6, ANXA7, ANXA9, AOC1, AOC3, AP1AR, AP1B1, AP1G1,
AP1G2, AP1M1, AP1M2, AP1S2, AP1S3, AP2A1, AP2A2, AP2B1, AP2M1, AP2S1, AP3B1, AP3M1, AP3S1, AP4B1, AP4M1, AP5B1, AP5S1, AP5Z1, APAF1, APBA1, APBA2, APBA3, APBB1, APBB1IP, APBB2,
APBB3, APC, APC2, APCDD1, APCS, APEH, APEX1, APH1A, APH1B, API5, APIP, APLF, APLN, APLP1, APLP2, APOA1, APOA2, APOA5, APOB, APOBEC1, APOBEC3C, APOBEC3F, APOBEC3G, APOBEC3H, APOC2,
APOC3, APOD, APOE, APOF, APOH, APOL1, APOL2, APP, APPBP2, APPL1, APPL2, APTX, AQP1, AQP2, AQP5, AQR, AR, ARAF, ARAP1, ARAP3, AREG, ARF1, ARF4, ARF5, ARF6,
ARFGAP1, ARFGAP3, ARFGEF1, ARFGEF2, ARFIP1, ARFIP2, ARFRP1, ARGLU1, ARHGAP1, ARHGAP10, ARHGAP17, ARHGAP21, ARHGAP22, ARHGAP24, ARHGAP26, ARHGAP27, ARHGAP29, ARHGAP31, ARHGAP32, ARHGAP33, ARHGAP4, ARHGAP44, ARHGAP5, ARHGAP6, ARHGAP8,
ARHGAP9, ARHGDIA, ARHGDIG, ARHGEF1, ARHGEF10, ARHGEF11, ARHGEF12, ARHGEF15, ARHGEF16, ARHGEF19, ARHGEF2, ARHGEF3, ARHGEF39, ARHGEF5, ARHGEF6, ARHGEF7, ARID1A, ARID1B, ARID2, ARID3A, ARID4B, ARID5A, ARID5B, ARIH1, ARIH2,
ARL1, ARL11, ARL13B, ARL14, ARL14EP, ARL16, ARL2, ARL2BP, ARL3, ARL4A, ARL4C, ARL4D, ARL6, ARL6IP1, ARL6IP4, ARL6IP5, ARL8A, ARL8B, ARMC1, ARMC7, ARMC8, ARMCX1, ARMCX5, ARNT, ARNT2,
ARPC1A, ARPC1B, ARPC2, ARPC3, ARPC5, ARPC5L, ARPP19, ARPP21, ARR3, ARRB1, ARRB2, ARRDC3, ARSA, ARSI, ARTN, ARVCF, ASAP1, ASAP2, ASAP3, ASB13, ASB16, ASB2, ASB4, ASB6, ASB7,
ASB9, ASCC1, ASCC3, ASCL1, ASCL2, ASCL3, ASCL4, ASF1A, ASF1B, ASGR1, ASGR2, ASH2L, ASIC1, ASIC2, ASIC3, ASIP, ASL, ASMT, ASMTL, ASNS, ASPA, ASPH, ASPM, ASPN, ASPSCR1,
ASS1, ASTE1, ASXL1, ASXL2, ATAD2, ATAD2B, ATCAY, ATE1, ATF1, ATF2, ATF3, ATF4, ATF5, ATF6, ATF6B, ATF7, ATF7IP, ATG101, ATG12, ATG13, ATG14, ATG16L1, ATG2A, ATG3, ATG4A,
ATG4B, ATG5, ATG7, ATG9A, ATIC, ATL1, ATL2, ATL3, ATM, ATMIN, ATN1, ATOH1, ATOH7, ATOH8, ATOX1, ATP10A, ATP10B, ATP10D, ATP11A, ATP11B, ATP11C, ATP13A2, ATP1A1, ATP1A2, ATP1A3,
ATP1B1, ATP1B2, ATP1B3, ATP2A1, ATP2A2, ATP2B1, ATP2B2, ATP2B3, ATP2B4, ATP2C2, ATP4A, ATP4B, ATP5F1A, ATP5F1B, ATP5IF1, ATP5MC1, ATP5PB, ATP5PO, ATP6AP1, ATP6AP2, ATP6V0A1, ATP6V0A2, ATP6V0A4, ATP6V0C, ATP6V0D1,
ATP6V0D2, ATP6V1B1, ATP6V1B2, ATP6V1C1, ATP6V1C2, ATP6V1D, ATP6V1E1, ATP6V1E2, ATP6V1F, ATP6V1G1, ATP6V1G3, ATP6V1H, ATP7A, ATP7B, ATP8A1, ATP8B1, ATPAF1, ATPAF2, ATR, ATRAID, ATRIP, ATRX, ATXN1, ATXN10, ATXN1L,
ATXN2, ATXN2L, ATXN3, ATXN3L, ATXN7, ATXN7L1, ATXN7L3, AUNIP, AUP1, AURKA, AURKAIP1, AURKB, AVEN, AVIL, AVP, AVPI1, AVPR1A, AVPR1B, AVPR2, AXIN1, AXIN2, AXL, AZGP1, AZI2, AZIN1,
AZIN2, B2M, B3GAT3, B4GALT1, B4GALT7, B9D2, BAAT, BABAM1, BABAM2, BACE1, BAD, BAG1, BAG2, BAG3, BAG4, BAG5, BAG6, BAHD1, BAIAP2, BAIAP2L1, BAIAP3, BAK1, BAMBI, BANF1, BANP,
BAP1, BARD1, BARHL2, BASP1, BATF, BATF2, BATF3, BAX, BAZ1A, BAZ1B, BAZ2A, BAZ2B, BBIP1, BBLN, BBOX1, BBS1, BBS10, BBS12, BBS2, BBS4, BBS5, BBS7, BBS9, BCAM, BCAP31,
BCAR1, BCAR3, BCAS2, BCAS3, BCAT1, BCCIP, BCDIN3D, BCHE, BCKDHA, BCKDHB, BCKDK, BCL10, BCL11B, BCL2, BCL2A1, BCL2L1, BCL2L10, BCL2L11, BCL2L12, BCL2L13, BCL2L14, BCL2L15, BCL2L2, BCL3, BCL6,
BCL7A, BCL7B, BCL9, BCL9L, BCLAF1, BCOR, BCR, BCS1L, BDKRB1, BDKRB2, BDNF, BECN1, BECN2, BEGAIN, BEND3, BEND5, BEND7, BET1, BET1L, BEX1, BEX2, BEX5, BFAR, BFSP1, BFSP2,
BHLHA15, BHLHA9, BHLHE22, BHLHE23, BHLHE40, BHLHE41, BHMT, BICD1, BICD2, BICDL1, BICDL2, BID, BIK, BIN1, BIN2, BIN3, BIRC2, BIRC3, BIRC5, BIRC6, BIRC7, BIRC8, BKGD, BLCAP, BLK,
BLM, BLMH, BLNK, BLOC1S1, BLOC1S2, BLOC1S3, BLOC1S4, BLOC1S5, BLOC1S6, BLVRA, BLZF1, BMAL1, BMAL2, BMERB1, BMF, BMP1, BMP10, BMP15, BMP2, BMP3, BMP4, BMP5, BMP6, BMP7, BMP8A,
BMP8B, BMPR1A, BMPR1B, BMPR2, BMX, BNIP1, BNIP2, BNIP3, BNIP3L, BNIPL, BOC, BOK, BOLA1, BOLL, BOP1, BORA, BORCS6, BPIFA1, BPIFA2, BPTF, BRAF, BRAP, BRAT1, BRCA1, BRCA2,
BRCC3, BRD1, BRD2, BRD3, BRD4, BRD7, BRD9, BRDT, BRF1, BRICD5, BRINP1, BRIP1, BRK1, BRME1, BRMS1, BRMS1L, BRPF1, BRPF3, BRSK1, BRSK2, BSCL2, BSG, BST2, BTBD1, BTBD2,
BTC, BTF3, BTF3L4, BTG1, BTG2, BTG3, BTK, BTN2A2, BTN3A1, BTNL8, BTRC, BUB1, BUB1B, BUB3, BUD13, BUD31, BYSL, C10orf62, C10orf88, C10orf90, C10orf95, C11orf65, C11orf68, C11orf87, C14orf93,
C15orf62, C16orf89, C17orf67, C19orf25, C19orf44, C19orf47, C19orf73, C1D, C1GALT1, C1GALT1C1, C1orf105, C1orf116, C1orf174, C1orf21, C1orf216, C1orf35, C1orf50, C1orf94, C1QA, C1QB, C1QBP, C1QL2, C1QL4, C1QTNF1, C1QTNF2,
C1QTNF4, C1QTNF6, C1QTNF9, C1R, C1S, C22orf23, C22orf39, C2CD2L, C2CD3, C2CD4A, C2CD4B, C2orf42, C3, C3orf52, C3orf62, C4BPA, C4BPB, C4orf33, C4orf46, C5, C5AR1, C5AR2, C5orf24, C6, C6orf15,
C7orf25, C8A, C8B, C8G, C8orf33, C8orf48, C8orf74, C9orf72, CA1, CA2, CA4, CA8, CAB39, CAB39L, CABLES1, CABP1, CABP5, CABYR, CACFD1, CACNA1A, CACNA1B, CACNA1C, CACNA1D, CACNA1G, CACNA1H,
CACNA1I, CACNA1S, CACNB2, CACNB3, CACNB4, CACNG1, CACNG2, CACTIN, CACUL1, CACYBP, CAD, CADM1, CADM3, CADPS, CAGE1, CALB1, CALCA, CALCB, CALCOCO1, CALCOCO2, CALCR, CALCRL, CALD1, CALHM1, CALML3,
CALR, CALR3, CALU, CALY, CAMK1, CAMK1D, CAMK1G, CAMK2A, CAMK2B, CAMK2D, CAMK2G, CAMK2N1, CAMK2N2, CAMK4, CAMKK1, CAMKK2, CAMKV, CAMLG, CAMSAP1, CAMSAP2, CAMSAP3, CAMTA2, CAND1, CAND2, CANX,
CAP1, CAP2, CAPG, CAPN1, CAPN10, CAPN2, CAPN3, CAPN6, CAPN7, CAPNS1, CAPRIN2, CAPZA1, CAPZA2, CAPZA3, CAPZB, CARD10, CARD11, CARD14, CARD19, CARD8, CARD9, CARHSP1, CARM1, CARS1, CARTPT,
CASC3, CASK, CASKIN1, CASP1, CASP10, CASP14, CASP2, CASP3, CASP5, CASP6, CASP7, CASP8, CASP8AP2, CASP9, CASQ2, CASR, CAST, CAT, CATIP, CATSPER1, CATSPER2, CATSPERD, CATSPERT, CAV1, CAV2,
CAV3, CBFA2T2, CBFA2T3, CBFB, CBL, CBLB, CBLC, CBLL1, CBLN1, CBR4, CBX1, CBX2, CBX3, CBX4, CBX5, CBX6, CBX7, CBX8, CBY1, CC2D1B, CCAR1, CCAR2, CCBE1, CCDC106, CCDC110,
CCDC112, CCDC116, CCDC117, CCDC12, CCDC121, CCDC14, CCDC141, CCDC148, CCDC150, CCDC17, CCDC170, CCDC172, CCDC184, CCDC185, CCDC22, CCDC24, CCDC25, CCDC28A, CCDC28B, CCDC33, CCDC42, CCDC43, CCDC47, CCDC50, CCDC57,
CCDC59, CCDC6, CCDC60, CCDC62, CCDC68, CCDC70, CCDC80, CCDC85B, CCDC86, CCDC87, CCDC88A, CCDC88C, CCDC91, CCDC92, CCDC93, CCER1, CCK, CCKBR, CCL1, CCL11, CCL13, CCL14, CCL15, CCL16, CCL17,
CCL18, CCL19, CCL2, CCL20, CCL21, CCL22, CCL23, CCL24, CCL25, CCL26, CCL27, CCL28, CCL3, CCL5, CCL7, CCL8, CCM2, CCN1, CCN2, CCNA1, CCNA2, CCNB1, CCNB1IP1, CCNB2, CCNB3,
CCNC, CCND1, CCND2, CCND3, CCNDBP1, CCNE1, CCNE2, CCNF, CCNG1, CCNH, CCNK, CCNL1, CCNL2, CCNT1, CCNT2, CCNY, CCNYL1, CCP110, CCR1, CCR2, CCR3, CCR5, CCR7, CCRL2, CCS,
CCSER2, CCT2, CCT3, CCT4, CCT5, CCT6A, CCT6B, CCT7, CCT8, CD109, CD14, CD151, CD160, CD163, CD164, CD177, CD1A, CD1B, CD1C, CD1D, CD1E, CD2, CD200, CD200R1, CD209,
CD22, CD226, CD24, CD244, CD247, CD27, CD274, CD276, CD28, CD2AP, CD2BP2, CD300A, CD300LD, CD300LG, CD320, CD33, CD34, CD36, CD37, CD3D, CD3E, CD3G, CD4, CD40, CD40LG,
CD44, CD46, CD47, CD48, CD5, CD53, CD55, CD58, CD59, CD6, CD63, CD69, CD70, CD72, CD74, CD79A, CD79B, CD80, CD81, CD82, CD84, CD86, CD8A, CD8B, CD9,
CD93, CD99L2, CDA, CDAN1, CDC14A, CDC14B, CDC16, CDC20, CDC20B, CDC23, CDC25A, CDC25B, CDC25C, CDC26, CDC27, CDC34, CDC37, CDC37L1, CDC40, CDC42, CDC42BPA, CDC42BPB, CDC42BPG, CDC42EP1, CDC42EP2,
CDC42EP3, CDC42EP4, CDC42EP5, CDC42SE2, CDC45, CDC5L, CDC6, CDC7, CDC73, CDCA3, CDCA4, CDCA5, CDCA7L, CDCA8, CDCP1, CDH1, CDH13, CDH15, CDH2, CDH23, CDH5, CDHR2, CDHR5, CDIP1, CDIPT,
CDK1, CDK10, CDK11B, CDK12, CDK13, CDK14, CDK15, CDK16, CDK17, CDK18, CDK2, CDK20, CDK2AP1, CDK4, CDK5, CDK5R1, CDK5RAP1, CDK5RAP2, CDK5RAP3, CDK6, CDK7, CDK8, CDK9, CDKAL1, CDKL3,
CDKL5, CDKN1A, CDKN1B, CDKN1C, CDKN2A, CDKN2AIP, CDKN2B, CDKN2C, CDKN2D, CDKN3, CDNF, CDON, CDPF1, CDR1, CDSN, CDT1, CDX1, CDX4, CDYL, CDYL2, CEACAM1, CEACAM5, CEACAM6, CEBPA, CEBPB,
CEBPE, CEBPG, CELF1, CELSR1, CELSR3, CEMIP, CENPA, CENPE, CENPF, CENPH, CENPI, CENPK, CENPL, CENPO, CENPP, CENPT, CENPU, CENPW, CEP120, CEP126, CEP131, CEP135, CEP152, CEP162, CEP164,
CEP170, CEP19, CEP250, CEP290, CEP350, CEP41, CEP44, CEP55, CEP57, CEP57L1, CEP63, CEP68, CEP70, CEP72, CEP76, CEP83, CEP85, CEP89, CEP95, CEP97, CER1, CERK, CERS2, CERT1, CETN1,
CETN2, CETN3, CFAP141, CFAP206, CFAP221, CFAP263, CFAP410, CFAP52, CFAP53, CFAP58, CFAP77, CFB, CFC1, CFH, CFI, CFL1, CFL2, CFLAR, CFTR, CGA, CGB1, CGGBP1, CGN, CHAC1, CHAF1A,
CHAF1B, CHAMP1, CHCHD1, CHCHD2, CHCHD3, CHCHD6, CHD1, CHD1L, CHD2, CHD3, CHD4, CHD5, CHD6, CHD7, CHD8, CHDH, CHEK1, CHEK2, CHERP, CHFR, CHGB, CHIA, CHIC2, CHID1, CHKA,
CHL1, CHLSN, CHM, CHML, CHMP1A, CHMP1B, CHMP2A, CHMP2B, CHMP4A, CHMP4B, CHMP4C, CHMP5, CHMP6, CHN1, CHN2, CHORDC1, CHP1, CHP2, CHRAC1, CHRD, CHRM3, CHRNA10, CHRNB2, CHRNG, CHTOP,
CHUK, CIAO1, CIAPIN1, CIART, CIB1, CIB2, CIB3, CIC, CIDEA, CIDEB, CIITA, CIMIP5, CINP, CIPC, CIRBP, CIRSR, CISD2, CISH, CIT, CITED1, CITED2, CIZ1, CKAP5, CKB, CKLF,
CKM, CKS1B, CLASP1, CLASP2, CLC, CLCF1, CLCN1, CLCN3, CLDN1, CLDN10, CLDN11, CLDN12, CLDN14, CLDN15, CLDN16, CLDN17, CLDN18, CLDN19, CLDN2, CLDN20, CLDN22, CLDN23, CLDN3, CLDN4, CLDN5,
CLDN6, CLDN7, CLDN8, CLDN9, CLEC11A, CLEC18A, CLEC1B, CLEC2A, CLEC3B, CLEC4G, CLEC4M, CLEC7A, CLGN, CLHC1, CLIC1, CLIC2, CLIC3, CLIC4, CLIC5, CLIC6, CLINT1, CLIP1, CLIP2, CLIP3, CLIP4,
CLK1, CLK2, CLK3, CLK4, CLMN, CLN3, CLN5, CLN6, CLNK, CLNS1A, CLOCK, CLPB, CLPP, CLPTM1, CLPX, CLSPN, CLSTN1, CLTA, CLTB, CLTC, CLTCL1, CLU, CMIP, CMKLR1, CMTM1,
CMTM2, CMTM3, CMTM4, CMTM5, CMTM6, CMTM7, CMTM8, CMYA5, CNBP, CNEP1R1, CNGA1, CNGA2, CNGA3, CNGB1, CNIH2, CNIH4, CNKSR1, CNKSR2, CNKSR3, CNN1, CNN2, CNN3, CNNM3, CNOT1, CNOT10,
CNOT11, CNOT2, CNOT3, CNOT4, CNOT6, CNOT6L, CNOT7, CNOT8, CNPPD1, CNPY2, CNPY3, CNPY4, CNST, CNTF, CNTFR, CNTLN, CNTN1, CNTN2, CNTNAP1, CNTNAP2, CNTRL, CNTROB, COA3, COA5, COASY,
COBL, COBLL1, COCH, COG1, COG2, COG3, COG4, COG5, COG7, COG8, COIL, COL10A1, COL11A1, COL11A2, COL13A1, COL14A1, COL16A1, COL17A1, COL18A1, COL19A1, COL1A1, COL1A2, COL23A1, COL24A1, COL2A1,
COL3A1, COL4A1, COL4A2, COL4A3, COL5A1, COL5A2, COL5A3, COL6A1, COL6A2, COL6A5, COL7A1, COL8A1, COL8A2, COLGALT2, COLQ, COMMD1, COMMD10, COMMD2, COMMD3, COMMD4, COMMD5, COMMD6, COMMD7, COMMD8, COMMD9,
COMP, COMT, COMTD1, COPA, COPB1, COPE, COPG1, COPRS, COPS2, COPS3, COPS4, COPS5, COPS6, COPS7B, COPS8, COQ7, COQ8A, COQ9, CORO1A, CORO1B, CORO1C, CORO2A, CORO2B, CORO6, CORT,
COTL1, COX17, COX4I1, COX5A, COX5B, COX6B2, COX8A, CP, CPAP, CPE, CPEB3, CPEB4, CPLX1, CPLX2, CPLX3, CPLX4, CPNE2, CPNE6, CPNE7, CPOX, CPQ, CPS1, CPSF1, CPSF2, CPSF3,
CPSF4, CPSF6, CPSF7, CPT1A, CPT1B, CR1, CR2, CRABP1, CRABP2, CRACR2A, CRACR2B, CRADD, CRAT, CRB1, CRB2, CRB3, CRBN, CRCP, CRCT1, CREB1, CREB3, CREB3L1, CREB3L3, CREB5, CREBBP,
CREBRF, CREBZF, CREG1, CRELD2, CREM, CRH, CRHBP, CRHR1, CRHR2, CRIM1, CRIPAK, CRIPT, CRK, CRKL, CRLF1, CRLF3, CRMP1, CRNKL1, CROCC, CROT, CRP, CRTAC1, CRTAM, CRTAP, CRTC1,
CRTC2, CRTC3, CRX, CRY1, CRY2, CRYAB, CRYBA1, CRYBA2, CRYBA4, CRYBB1, CRYBB2, CRYBB3, CRYGC, CRYGD, CRYL1, CRYM, CSDC2, CSDE1, CSE1L, CSF1, CSF1R, CSF2, CSF2RA, CSF2RB, CSF3,
CSF3R, CSGALNACT2, CSH1, CSHL1, CSK, CSN3, CSNK1A1, CSNK1D, CSNK1G1, CSNK1G2, CSNK2A1, CSNK2A2, CSNK2A3, CSNK2B, CSPG4, CSPG5, CSRNP1, CSRNP2, CSRP2, CSRP3, CST1, CST2, CST3, CST5, CST7,
CST9L, CSTA, CSTB, CSTF1, CSTF2, CSTF2T, CSTPP1, CT45A3, CT55, CTAG2, CTBP1, CTBP2, CTC1, CTCF, CTCFL, CTDNEP1, CTDSP1, CTDSP2, CTF1, CTH, CTHRC1, CTIF, CTLA4, CTNNA1, CTNNA2,
CTNNA3, CTNNAL1, CTNNB1, CTNNBIP1, CTNNBL1, CTNND1, CTNND2, CTPS2, CTR9, CTRC, CTSB, CTSC, CTSD, CTSE, CTSG, CTSH, CTSK, CTSL, CTSS, CTSV, CTSZ, CTTN, CTTNBP2, CTTNBP2NL, CTU1,
CTU2, CUBN, CUEDC2, CUL1, CUL2, CUL3, CUL4A, CUL4B, CUL5, CUL7, CUL9, CUTA, CUTC, CWC15, CWC22, CX3CL1, CX3CR1, CXADR, CXCL1, CXCL10, CXCL11, CXCL12, CXCL13, CXCL14, CXCL16,
CXCL2, CXCL3, CXCL5, CXCL6, CXCL8, CXCL9, CXCR1, CXCR2, CXCR3, CXCR4, CXCR5, CXXC1, CYB561, CYB561A3, CYB5A, CYB5R1, CYB5R2, CYBA, CYBB, CYBC1, CYBRD1, CYCS, CYFIP1, CYFIP2, CYGB,
CYLD, CYP1A1, CYP1A2, CYP2A6, CYP2C19, CYP2E1, CYP2S1, CYP3A4, CYP4F2, CYREN, CYS1, CYSLTR1, CYSLTR2, CYTH1, CYTH2, CYTH3, CYTIP, CYTL1, DAAM1, DAAM2, DAB1, DAB2, DAB2IP, DACH1, DACT1,
DACT2, DACT3, DAG1, DALRD3, DAO, DAOA, DAP, DAP3, DAPK1, DAPK2, DAPK3, DARS1, DARS2, DAXX, DAZ1, DAZAP2, DAZL, DBF4B, DBI, DBN1, DBNDD2, DBNL, DCAF11, DCAF16, DCAF7,
DCAF8, DCANP1, DCBLD2, DCC, DCD, DCDC2, DCDC2B, DCK, DCLRE1B, DCN, DCP1A, DCP1B, DCP2, DCPS, DCSTAMP, DCTD, DCTN1, DCTN2, DCTN3, DCTN4, DCTN5, DCTN6, DCTPP1, DCUN1D1, DCUN1D4,
DCUN1D5, DCX, DDA1, DDAH2, DDB1, DDB2, DDC, DDI1, DDIT3, DDIT4, DDIT4L, DDN, DDO, DDOST, DDR1, DDR2, DDRGK1, DDX1, DDX11, DDX17, DDX18, DEUP1, DGLUCY, DNAAF19, DRC12,
EMSY, EOLA1, FAAP100, FAAP20, FAAP24, FAM241B, FLACC1, FNDC11, GET3, GPRASP3, GRK2, HAPSTR1, HDIP1, HIKESHI, IFT38, IHO1, ILRUN, INTS11, INTS13, ITPRID1, JAML, KASH5, KAT14, KNL1, KYAT1,
KYAT3, LCOR, LINC02875, MACIR, MIA2, MT-CO1, MT-CO3, NAXD, NAXE, NKAPD1, ODAD1, ODAD3, ODAPH, PAXX, PCOTH, PEX39, PGCKA1, PHAF1, PIERCE1, RADX, REDIC1, REX1BD, RIOX1, RTL10, RTRAF,
SGF29, SHFL, SPACA9, SPATA46, SPMIP4, SPMIP6, SPRING1, TEDC2, TEX44, TLE5, TMEM250, TSPOAP1, TWNK, UTP4, VPS35L, WASHC3, WDCP, YJU2, YJU2B, ZC3H11D, ZFTRAF1, ZSWIM9

Gene list: protein binding
Interacting selectively and non-covalently with any protein or protein complex (a complex of two or more proteins that may include other nonprotein molecules). (Gene Ontology, GO_0005515)
Link: http://amigo.geneontology.org/amigo/term/GO:0005515
